Structure: ovarian follicle stage III
Species: Danio rerio
Database: Alliance of Genome Resources curated wild-type expression
Description: Stage III follicles (340-690 microns) contain a stage 3 oocyte.
Identifier: ZFA:0001266
Synonyms: ovarian follicle stage 3; ovarian follicles stage III
Parent terms: is a ovarian follicle
Child terms with annotated genes: oocyte stage III (85)
Aspect: zebrafish anatomy

Genes expressed here (66):
- actb2 (actin, beta 2): (Adult, RT-PCR) PMID:16700073
- adam8b (ADAM metallopeptidase domain 8b): (Adult, RT-PCR) PMID:30279677
- adamts1 (ADAM metallopeptidase with thrombospondin type 1 motif, 1): (Adult, RT-PCR) PMID:30279677
- adamts8a (ADAM metallopeptidase with thrombospondin type 1 motif, 8a): (Adult, RT-PCR) PMID:30279677
- bmp15 (bone morphogenetic protein 15): (Adult, RT-PCR) PMID:16210364; (Adult, RNA in situ) PMID:31399485
- bmpr2a (bone morphogenetic protein receptor type 2a): (Adult, RNA in situ) PMID:31399485
- cldn1 (claudin 1): (Adult, RT-PCR) PMID:20553723
- cldn11b (claudin 11b): (Adult, RT-PCR) PMID:20553723
- cldn12 (claudin 12): (Adult, RT-PCR) PMID:20553723
- cldn2 (claudin 2): (Adult, RT-PCR) PMID:20553723
- cldn3c (claudin 3c): (Adult, RT-PCR) PMID:20553723
- cldn7b (claudin 7b): (Adult, RT-PCR) PMID:20553723
- cldn8.1 (claudin 8.1): (Adult, RT-PCR) PMID:20553723
- cldna (claudin a): (Adult, RT-PCR) PMID:20553723
- cldnb (claudin b): (Adult, RT-PCR) PMID:20553723
- cldnd (claudin d): (Adult, RT-PCR) PMID:20553723
- cldng (claudin g): (Adult, RT-PCR) PMID:20553723
- cldni (claudin i): (Adult, RT-PCR) PMID:20553723
- cyp11a1.1 (cytochrome P450 family 11 subfamily A member 1, tandem duplicate 1): (Adult, RT-PCR) PMID:16700073
- cyp17a1 (cytochrome P450 family 17 subfamily A member 1): (Adult, RT-PCR) PMID:16700073
- cyp19a1a (cytochrome P450 family 19 subfamily A member 1a): (Adult, RT-PCR) PMID:16700073; (Adult, RT-PCR) PMID:26719066
- ddx4 (DEAD-box helicase 4): (Adult, RNA in situ) PMID:31399485
- egf (epidermal growth factor): (Adult, RT-PCR) PMID:35111746
- egfra (epidermal growth factor receptor a (erythroblastic leukemia viral (v-erb-b) oncogene homolog, avian)): (Adult, RT-PCR) PMID:35111746
- egfrb (epidermal growth factor receptor b (erythroblastic leukemia viral (v-erb-b) oncogene homolog, avian)): (Adult, RT-PCR) PMID:35111746
- elovl5 (ELOVL fatty acid elongase 5): (Adult, RT-PCR) PMID:19025614
- fads2 (fatty acid desaturase 2): (Adult, RT-PCR) PMID:19025614
- fshr (follicle stimulating hormone receptor): (Adult, RT-PCR) PMID:27580802; (Adult, RT-PCR) PMID:15728794
- gdf9 (growth differentiation factor 9): (Adult, RNA in situ) PMID:31399485
- h2az2a (H2A.Z variant histone 2a): (Adult, RT-PCR) PMID:19025614
- hsd17b1 (hydroxysteroid 17-beta dehydrogenase 1): (Adult, RT-PCR) PMID:16700073
- hsd17b3 (hydroxysteroid 17-beta dehydrogenase 3): (Adult, RT-PCR) PMID:16700073
- hsd3b2 (hydroxy-delta-5-steroid dehydrogenase, 3 beta- and steroid delta-isomerase 2): (Adult, RT-PCR) PMID:16700073
- igf3 (insulin-like growth factor 3): (Adult, RT-PCR) PMID:21084715; (Adult, RNA in situ) PMID:21084715; 5 more
- igfbp2b (insulin like growth factor binding protein 2b): (Adult, RT-PCR) PMID:31170402
- inha (inhibin subunit alpha): (Adult, RT-PCR) PMID:19602521
- lhcgr (luteinizing hormone/choriogonadotropin receptor): (Adult, RT-PCR) PMID:15728794; (Adult, RT-PCR) PMID:27580802
- mmp2 (matrix metallopeptidase 2): (Adult, RT-PCR) PMID:30279677
- mmp9 (matrix metallopeptidase 9): (Adult, RT-PCR) PMID:30279677
- mt2 (metallothionein 2): (Adult, RNA in situ) PMID:16526958
- npm2b (nucleophosmin/nucleoplasmin, 2b): (Juvenile:Days 45-89, western) PMID:25009208
- oclna (occludin a): (Adult, RT-PCR) PMID:20553723
- oclnb (occludin b): (Adult, RT-PCR) PMID:20553723
- paqr7b (progestin and adipoQ receptor family member VII, b): (Adult, RT-PCR) PMID:27580802; (Adult, RT-PCR) PMID:27333837
- paqr8 (progestin and adipoQ receptor family member VIII): (Adult, RT-PCR) PMID:27580802
- pgr (progesterone receptor): (Adult, RT-PCR) PMID:27333837
- pgrmc1 (progesterone receptor membrane component 1): (Adult, RT-PCR) PMID:30319543
- pla2g4aa (phospholipase A2, group IVAa (cytosolic, calcium-dependent)): (Adult, RT-PCR) PMID:29326060; (Adult, RT-PCR) PMID:18722378
- pla2g4ab (phospholipase A2, group IVAb (cytosolic, calcium-dependent)): (Adult, RT-PCR) PMID:29326060
- plcg1 (phospholipase C, gamma 1): (Adult, RT-PCR) PMID:18722378
- ptger1b (prostaglandin E receptor 1b (subtype EP1)): (Adult, RT-PCR) PMID:27333837
- ptger2a (prostaglandin E receptor 2a (subtype EP2)): (Adult, RT-PCR) PMID:27333837
- ptger3 (prostaglandin E receptor 3 (subtype EP3)): (Adult, RT-PCR) PMID:27333837
- ptger4a (prostaglandin E receptor 4 (subtype EP4) a): (Adult, RT-PCR) PMID:27333837
- ptger4b (prostaglandin E receptor 4 (subtype EP4) b): (Adult, RT-PCR) PMID:27333837
- ptger4c (prostaglandin E receptor 4 (subtype EP4) c): (Adult, RT-PCR) PMID:27333837
- ptges2 (prostaglandin E synthase 2): (Adult, RT-PCR) PMID:18722378
- ptgs1 (prostaglandin-endoperoxide synthase 1): (Adult, RT-PCR) PMID:18722378
- ptgs2a (prostaglandin-endoperoxide synthase 2a): (Adult, RT-PCR) PMID:18722378
- rplp0 (ribosomal protein, large, P0): (Adult, RT-PCR) PMID:16700073
- slc2a1b (solute carrier family 2 member 1b): (Adult, RT-PCR) PMID:33945997
- star (steroidogenic acute regulatory protein): (Adult, RT-PCR) PMID:16700073
- tac3a (tachykinin precursor 3a): (Adult, RT-PCR) PMID:27580802
- tac3b (tachykinin precursor 3b): (Adult, RT-PCR) PMID:27580802
- tacr3a (tachykinin receptor 3a): (Adult, RT-PCR) PMID:27580802
- tacr3l (tachykinin receptor 3-like): (Adult, RT-PCR) PMID:27580802

Further genes annotated to more specific terms (72):
- pou5f3 (POU domain, class 5, transcription factor 3)
- grip2a (glutamate receptor interacting protein 2a)
- bdnf (brain derived neurotrophic factor)
- fanca (FA complementation group A)
- org (oogenesis-related gene)
- pglyrp5 (peptidoglycan recognition protein 5)
- fancl (FA complementation group L)
- nup214 (nucleoporin 214)
- spsb4a (splA/ryanodine receptor domain and SOCS box containing 4a)
- alg13 (ALG13 UDP-N-acetylglucosaminyltransferase subunit)
- brca2 (BRCA2 DNA repair associated)
- wnt5a (wingless-type MMTV integration site family, member 5a)
- adad1 (adenosine deaminase domain containing 1 (testis-specific))
- pglyrp2 (peptidoglycan recognition protein 2)
- gatm (glycine amidinotransferase (L-arginine:glycine amidinotransferase))
- ezh2 (enhancer of zeste 2 polycomb repressive complex 2 subunit)
- pgrmc2 (progesterone receptor membrane component 2)
- smc1b (structural maintenance of chromosomes 1B)
- bmi1a (BMI1 proto-oncogene, polycomb ring finger a)
- pglyrp6 (peptidoglycan recognition protein 6)
- ezh1 (enhancer of zeste 1 polycomb repressive complex 2 subunit)
- gamt (guanidinoacetate N-methyltransferase)
- wnt8a (wingless-type MMTV integration site family, member 8a)
- ror1 (receptor tyrosine kinase-like orphan receptor 1)
- buc (bucky ball)
- phc2a (polyhomeotic homolog 2a (Drosophila))
- ccnb1 (cyclin B1)
- ctnnb1 (catenin beta 1)
- ambra1a (autophagy and beclin 1 regulator 1a)
- celf1 (cugbp, Elav-like family member 1)
- ca15b (carbonic anhydrase 15b)
- rspo1 (R-spondin 1)
- insra (insulin receptor a)
- rp2 (RP2 activator of ARL3 GTPase)
- magoh (mago homolog, exon junction complex subunit)
- npvf (neuropeptide VF precursor)
- ngfb (nerve growth factor b (beta polypeptide))
- foxh1 (forkhead box H1)
- gnrhr4 (gonadotropin releasing hormone receptor 4)
- insrb (insulin receptor b)
- cth1 (cysteine three histidine 1)
- h2ax (H2A.X variant histone)
- slbp2 (stem-loop binding protein 2)
- pcgf1 (polycomb group ring finger 1)
- zfyve26 (zinc finger, FYVE domain containing 26)
- spsb1 (splA/ryanodine receptor domain and SOCS box containing 1)
- rnf2 (ring finger protein 2)
- acvr2ba (activin A receptor type 2Ba)
- stau1 (staufen double-stranded RNA binding protein 1)
- rbbp4 (retinoblastoma binding protein 4)
- nanog (nanog homeobox)
- fancg (FA complementation group G)
- vrtn (vertebrae development associated)
- npm2a (nucleophosmin/nucleoplasmin, 2a)
- slc6a8 (solute carrier family 6 member 8)
- dazl (deleted in azoospermia like)
- pum2 (pumilio RNA-binding family member 2)
- mir202 (microRNA 202)
- pcgf5a (polycomb group ring finger 5a)
- h2af1al (H2A histone family member 1a like)
- cnr1 (cannabinoid receptor 1)
- slc39a9 (solute carrier family 39 member 9)
- eif4e1b (eukaryotic translation initiation factor 4E family member 1B)
- mos (MOS proto-oncogene, serine/threonine kinase)
- mc4r (melanocortin 4 receptor)
- hemgn (hemogen)
- tubg1 (tubulin, gamma 1)
- adamts9 (ADAM metallopeptidase with thrombospondin type 1 motif, 9)
- wwtr1 (WW domain containing transcription regulator 1)
- ntrk1 (neurotrophic tyrosine kinase, receptor, type 1)
- znf711 (ZFX family zinc finger ZNF711)
- mc1r (melanocortin 1 receptor)
